TIMM9 (Homo sapiens): relations recorded in curated interaction databases

TIMM9 interacts with AGK (BioGRID) [PMID 33961781]; ANKS6 (IntAct/BioGRID) [PMID 27173435]; ATF2 (IntAct/BioGRID) [PMID 22304920]; BAD (IntAct/BioGRID) [PMID 31980649]; BAG3 (BioGRID) [PMID 23824909]; COX5A (BioGRID) [PMID 26344197]; CTSA (BioGRID) [PMID 26344197]; DHX9 (BioGRID) [PMID 22939629]; FEV (IntAct/BioGRID) [PMID 35140242]; FGFR3 (IntAct/BioGRID) [PMID 35384245]; FOXQ1 (IntAct/BioGRID) [PMID 35140242]; H4C1 (BioGRID) [PMID 30804502]; H4C11 (BioGRID) [PMID 30804502]; H4C12 (BioGRID) [PMID 30804502]; H4C13 (BioGRID) [PMID 30804502]; H4C14 (BioGRID) [PMID 30804502]; H4C15 (BioGRID) [PMID 30804502]; H4C16 (BioGRID) [PMID 30804502]; H4C2 (BioGRID) [PMID 30804502]; H4C3 (BioGRID) [PMID 30804502]; H4C4 (BioGRID) [PMID 30804502]; H4C5 (BioGRID) [PMID 30804502]; H4C6 (BioGRID) [PMID 30804502]; H4C8 (BioGRID) [PMID 30804502]; H4C9 (BioGRID) [PMID 30804502].
TIMM9 interacts with HNF4A (BIND) [PMID 14988562]; HNRNPM (BioGRID) [PMID 22939629]; HTRA2 (BioGRID) [PMID 22939629]; ITFG1 (BioGRID) [PMID 25437307]; KLF15 (IntAct/BioGRID) [PMID 35140242]; MAX (BIND) [PMID 12808131]; MPST (BioGRID) [PMID 22939629]; MYC (BIND) [PMID 12808131]; NADK2 (BioGRID) [PMID 22939629]; NDUFV1 (BioGRID) [PMID 22939629]; NIT2 (BioGRID) [PMID 22939629]; NUDC (BioGRID) [PMID 26344197]; OXCT1 (BioGRID) [PMID 22939629]; PARL (IntAct/BioGRID) [PMID 31617661]; PRDM1 (IntAct/BioGRID) [PMID 35140242]; PRDX6 (BioGRID) [PMID 22939629]; PTGES3 (BioGRID) [PMID 26344197]; SART1 (BioGRID) [PMID 22939629]; SCO1 (IntAct/BioGRID) [PMID 29568061]; SEC22B (BioGRID) [PMID 22939629]; SFPQ (BioGRID) [PMID 22939629]; SFXN1 (IntAct/BioGRID) [PMID 29568061]; SLC25A6 (BioGRID) [PMID 22939629]; TAF1 (BIND) [PMID 12808131]; THOP1 (BioGRID) [PMID 22939629].
TIMM9 interacts with TIMM10 (IntAct/BioGRID/HPRD) [PMID 14726512, 22939629, 26344197, 27173435, 30021884, 33961781]; TIMM10B (IntAct/HPRD) [PMID 14726512]; TIMM13 (BioGRID) [PMID 26344197]; TIMM22 (IntAct/HPRD) [PMID 14726512]; TIMM29 (IntAct/BioGRID) [PMID 27173435, 32877691]; TIMM8A (BioGRID) [PMID 26344197]; TIMM8B (BioGRID) [PMID 26344197]; UQCRFS1 (BioGRID) [PMID 22939629]; ZRANB1 (BioGRID) [PMID 35944360].
TIMM9 is in a complex with AGK (IntAct) [PMID 14681455, 32901109]; TIMM10 (IntAct/CORUM) [PMID 14681455, 14726512, 16387659, 32901109]; TIMM10B (IntAct) [PMID 14681455, 14726512, 32901109]; TIMM22 (IntAct) [PMID 14681455, 32901109]; TIMM29 (IntAct) [PMID 14681455, 32901109]; TRMT10B (IntAct) [PMID 14681455, 32901109].